gemin6
Homo sapiens, Harmonizome dataset GeneRIF Biological Term Annotations

gem (nuclear organelle) associated protein 6. GEMIN6 is part of a large macromolecular complex, localized to both the cytoplasm and the nucleus, that plays a role in the cytoplasmic assembly of small nuclear ribonucleoproteins (snRNPs). Other members of this complex include SMN (MIM 600354), GEMIN2 (SIP1; MIM 602595), GEMIN3 (DDX20; MIM 606168), GEMIN4 (MIM 606969), and GEMIN5 (MIM 607005).[supplied by OMIM, Jul 2002] (NCBI Entrez Gene Database, 79833)

Set type: biological term
Association: gene-biological term associations from literature-supported statements describing functions of genes
Measurement: association by literature curation

Genes (4):
- GEMIN8 (gem nuclear organelle associated protein 8)
- GEMIN7 (gem nuclear organelle associated protein 7)
- GEMIN6 (gem nuclear organelle associated protein 6)
- STRAP (serine/threonine kinase receptor associated protein)
